Organism: Homo sapiens
Source: GenCC gene-disease validity submissions

Genes (1):
- CCDC34 (coiled-coil domain containing 34): limited (unknown, Labcorp Genetics (formerly Invitae)) PMID:34348960

Disease: spermatogenic failure 76
Identifier: MONDO:0031077
